Set: GOBP_REGULATION_OF_GLUCOCORTICOID_METABOLIC_PROCESS
Species: Homo sapiens
Database: MSigDB 2026.2.Hs, GO biological process
Description: regulation of glucocorticoid metabolic process
Exact source: GO:0031943

Members (12):
BMP2, BMP5, DGKQ, DKK3, GAL, H6PD, MC2R, NR5A2, POMC, REST, STUB1, WNT4
